GO term: protein complex scaffold activity
Species: Bos taurus
Database: Gene Ontology annotations
Description: A structural molecule activity of a protein-containing complex component that serves to hold the complex together. Protein complex scaffolds are integral members of complexes.
Identifier: GO:0140378
Synonyms: protein-complex scaffolding activity; protein-containing complex scaffold activity
Parent terms: is a structural molecule activity
Child terms with annotated genes: MAP kinase scaffold activity (8); ubiquitin ligase complex scaffold activity (6)
Aspect: molecular function
Evidence codes: IEA electronic annotation

Genes annotated directly (1):
- CCDC6 (coiled-coil domain containing 6): enables, IEA

Further genes annotated to more specific terms (14):
CUL2, MAPK8IP1, CUL4B, CUL9, CUL7, IQGAP1, SPAG9, KSR1, MAPK8IP3, SH3RF1, CUL4A, CUL3, MAPK8IP2, KSR2
